Human adenovirus 68 peripentonal hexon associated protein IIIa precursor (gene: L1)
Homo sapiens, Enrichr library Virus-Host PPI P-HIPSTer 2020

Set type: human proteins that interact, or are predicted to interact, with a virus or viral protein
Resource: http://phipster.org/

Genes (21):
YWHAB, BAG3, CTNNB1, HSPA4, YWHAQ, UBC, YWHAZ, APP, SRC, EP300, ATM, SFN, YWHAG, TRIM28, YWHAE, BRCA1, YWHAH, ESR1, STAT3, STAT1, GRB2
